YDJC
Homo sapiens, miEAA, miRTarBase mature

microRNAs (9):
hsa-miR-889-3p, hsa-miR-3651, hsa-miR-615-3p, hsa-miR-877-3p, hsa-miR-28-3p, hsa-miR-488-3p, hsa-miR-1277-5p, hsa-miR-193b-3p, hsa-miR-4477a
